# MYT1 (myelin transcription factor 1)

Organism: Homo sapiens
Source: ChEA3 tissue library, osteoblast
Content: genes co-expressed with the factor in samples of this tissue

Co-expressed genes (300):
TCEAL5, SSX2, SIGLEC22P, TRIM43B, INSM2, GUCA2B, RP11-98P2.1, PRAP1, MTCYBP29, LHX3, TEX47, OR5M13P, GSG1L2, PRSS29P, IGLV6-57, HMX2, CTD-2396E7.7, LL22NC03-88E1.17, PKP4P1, CETN1, RP11-690D19.1, OR7A15P, RAB28P1, ADAM2, UBE2WP1,
IL23R, RP11-759A9.2, OR7E145P, RP11-583F24.3, LRRC26, AC009541.1, TMPRSS11E, OR4A5, RP11-427E4.1, OR6C64P, RP1-101K10.4, RP11-134L4.2, OR1E3, RP11-693I21.1, RPL19P18, CYP4F44P, GU182352.1, FAM30B, RP11-515C16.1, UGT2B28, RP11-404F10.5, MTCO3P20, GOLGA5P1, RP11-630H24.3, SOX14,
TRBV7-7, BCRP6, DUXAP3, RP11-507F16.1, TRAPPC2P7, AC009892.2, AC079907.1, AC138623.1, AF228730.5, DHFRP2, RBMY1F, RP11-104D21.2, RP11-10F11.3, RP11-191L9.5, RP11-393B14.2, RP11-399L7.3, RP11-463J7.3, RP11-488I4.2, RP11-812E19.13, RPSAP65, ELOCP12, ELOCP6, VN1R65P, CTB-49A3.1, FLT1P1,
KRT18P43, MED13P1, MTND1P17, OR4A21P, RHAG, RP11-12N13.2, RP11-368M16.8, RP11-424I3.1, RPL12P5, HMGN2P22, LOC401913, OSBPL9P4, TRAJ42, RP11-158I3.1, RP11-496B10.1, OR51A8P, ZNF965P, GNGT2, TRAJ16, MARK2P5, IGHV1-3, LCE1E, TUBB8P4, BCL9P1, CRYBA1,
FRG2IP, OR4C7P, RP11-3K16.1, RP11-639F1.2, RBMY1J, LGALS4, OLFM3, UGT2B27P, LGALS7, GSTA9P, RP11-107P7.6, OR1D3P, RNF19BPY, MTCO2P31, RPS23P6, RP11-358D17.1, CTB-25J19.1, DEFB105A, AC004022.8, AC073476.1, KRT126P, CTB-70D19.1, AC006326.3, DEFB4B, HBA1,
RPA2P2, TEX13D, RP11-580P21.1, RP5-1128N12.2, OR2T35, DEFB118, RP11-247I13.6, RP11-229C3.4, APOC3, RP11-263C16.2, AC010412.1, AC022405.1, OR4F15, RP11-321E2.8, RP11-321E2.9, CTD-2037K23.1, RP11-432M8.9, OR4C48P, RP11-169D4.3, CFAP141, C2orf78, OR2W5, CKS1BP7, AMMECR1LP1, MTATP6P9,
RP11-716D19.1, SNX18P23, RP11-521C20.1, AC007969.5, KRTAP10-2, REM2, PNLIPRP2, CLEC2A, MLIP, C19orf81, RP11-10G12.1, CTD-2014B16.1, RP1-249H1.3, OR2AK2, POTEM, RP11-476I15.6, SYCE1L, ZNF648, IGLV2-23, SERPINA2, RP11-218F4.2, RP11-508N22.6, AC055733.1, SEMG2, RPL23AP36,
RP3-344J20.3, RP11-662I13.1, KRTAP4-4, RP11-603J24.7, LYZL2, FOXO1B, CICP11, AC138517.5, BORCS7-ASMT, PRR23C, KRTAP10-12, CH17-124M20.1, HNRNPH1P2, TAAR4P, RP11-345F18.1, SATL1, KRT18P50, FEM1AP3, ACTR3BP2, RPL7P61, TARM1, GAPDHP51, RP11-38C17.1, RP13-726E6.2, LUZP6,
OTOP2, FAM24A, TRIM60, C7orf33, OR7E156P, LCE1C, RP11-613M5.2, RP5-1055C14.6, CTD-2651C21.3, GKAP1, IL22RA2, RPS3AP47, RP11-549A6.1, GPR149, SLC22A10, RP11-270C12.3, RP11-633G11.1, CLK3P2, MEIG1, MSMB, UGT1A10, RP11-83J16.1, GCNT1P5, U82671.8, WNT10A,
ADGRE1, HMGN2P31, RP11-134E15.2, OR7C2, LMX1A, RP11-1016B18.1, ATP5MC1P4, PDYN, AC131097.4, RP11-210H10__A.1, RPSAP14, HHATL, RP11-398J16.1, NPM1P30, GNA15, OTOL1, CEACAMP9, RP11-641C17.4, OR1I1, RAB44, AC006335.11, RP11-3L10.3, RPS27P15, PIGFP2, RPS24P8,
ZNF101P1, RP11-123C21.1, CALHM6, AC090498.1, OR4F17, RPL7P1, SNX18P14, KRT222, PDE6C, IGLVIV-66-1, PRAMEF33, RPS23P1, MED30, GOLM2P1, IGHD, RP4-539M6.18, POU2F3, ETF1P3, PRYP3, RLN2, SMARCE1P3, CHCHD4P4, SUMO2P17, KCNJ16, DRD5,
AF013593.1, ACYP1, RPS2P46, TOPAZ1, DNAJB5P1, AP001052.1, RBP7, MRPL15P1, ATP23, RP11-33I11.3, BNIP3P27, HNRNPA1P3, MTND2P8, ARMCX7P, B3GALT1, RP1-190J20.2, RP5-1107A17.2, RPL31P61, HBQ1, TMSB15B, IGLV2-5, PRR23A, TEX101, NPM1P10, IGFL1
